Gene list: MRPL11
Species: Homo sapiens
Database: Enrichr library huMAP
Set type: proteins that physically interact with the named protein or belong to its complex
Resource: http://proteincomplexes.org/

Genes (26):
- MRPL10 (mitochondrial ribosomal protein L10)
- MRPL13 (mitochondrial ribosomal protein L13)
- MRPL14 (mitochondrial ribosomal protein L14)
- MRPL19 (mitochondrial ribosomal protein L19)
- MRPL2 (mitochondrial ribosomal protein L2)
- MRPL21 (mitochondrial ribosomal protein L21)
- MRPL22 (mitochondrial ribosomal protein L22)
- MRPL24 (mitochondrial ribosomal protein L24)
- MRPL28 (mitochondrial ribosomal protein L28)
- MRPL3 (mitochondrial ribosomal protein L3)
- MRPL30 (mitochondrial ribosomal protein L30)
- MRPL32 (mitochondrial ribosomal protein L32)
- MRPL34 (mitochondrial ribosomal protein L34)
- MRPL38 (mitochondrial ribosomal protein L38)
- MRPL4 (mitochondrial ribosomal protein L4)
- MRPL43 (mitochondrial ribosomal protein L43)
- MRPL47 (mitochondrial ribosomal protein L47)
- MRPL48 (mitochondrial ribosomal protein L48)
- MRPL50 (mitochondrial ribosomal protein L50)
- MRPL54 (mitochondrial ribosomal protein L54)
- MRPL55 (mitochondrial ribosomal protein L55)
- MRPL57 (mitochondrial ribosomal protein L57)
- MRPL58 (mitochondrial ribosomal protein L58)
- MRPL9 (mitochondrial ribosomal protein L9)
- MRPS18A (mitochondrial ribosomal protein S18A)
- RCC1L (RCC1 like)
